Abruzzo-Erickson syndrome
Caenorhabditis elegans, Alliance of Genome Resources disease annotations

A syndrome characterized by cleft palate, coloboma, hypospadias, deafness, short stature, and radial synostosis that has material basis in hemizygous mutation in the TBX22 gene on chromosome Xq21.1.

Identifier: DOID:0111826
Synonyms: ABERS; Charge-Like Syndrome, X-Linked; cleft palate-coloboma-deafness syndrome
Parent terms: is a X-linked monogenic disease; is a syndrome; is a Conductive Hearing Loss; is a Maxillofacial Abnormalities; is a Congenital Limb Deformities
Evidence codes: IEA electronic annotation

Associated genes (3):
- sea-1 (T-box transcription factor 18): implicated via orthology, IEA based on TBX22 (Hsa)
- tbx-33 (Putative T-box protein 33): implicated via orthology, IEA based on TBX22 (Hsa)
- tbx-43 (T-box domain-containing protein): implicated via orthology, IEA based on TBX22 (Hsa)
